Organism: Homo sapiens
Source: miEAA, miRPathDB GO Biological process mature

microRNAs (2):
hsa-miR-34c-5p, hsa-miR-138-5p

microRNA set: cellular response to lithium ion
